Organism: Drosophila melanogaster
Source: FlyBase phenotype annotations (phenotypic class, or the anatomical structure affected)

Genes whose perturbation gives this phenotype (5):
- bi (bifid): bi<D1Tp> PMID:1556634; bi<rb13S> PMID:1556634; bi<rb5> PMID:1556634
- elav (embryonic lethal abnormal vision): elav<ts1> PMID:3926976
- rst (roughest): rst<irreC1> (adult stage)
- so (sine oculis): so<unspecified> PMID:6402394
- tutl (turtle): tutl<k14703> PMID:19686588

Further genes annotated to more specific terms (1):
- egh (egghead)

Phenotype: optic chiasma
The projection of axons between the lamina and medulla (first optic chiasma) or between the medulla and lobula (second optic chiasma). The linear order of axons along each horizontal row of retinotopic cartridges or columns is reversed by the chiasma.
Identifier: FBbt:00003921
Synonyms: OCH; optic chiasm
Parent terms: is a chiasma; part of adult optic lobe
Child terms with annotated genes: first optic chiasma (1)
